GOBP_SIGNAL_TRANSDUCTION_INVOLVED_IN_REGULATION_OF_GENE_EXPRESSION
Homo sapiens, MSigDB 2026.2.Hs, GO biological process

signal transduction involved in regulation of gene expression

Exact source: GO:0023019

Members (8):
CER1 DAND5 EDN1 EPCAM P2RY1 PARP1 PLA2G10 SMAD3
